# GOBP_DGMP_CATABOLIC_PROCESS

Organism: Homo sapiens
Source: MSigDB 2026.2.Hs, GO biological process

dGMP catabolic process

Members (7):
- NT5C (5', 3'-nucleotidase, cytosolic)
- DNPH1 (2'-deoxynucleoside 5'-phosphate N-hydrolase 1)
- XDH (xanthine dehydrogenase)
- NT5M (5',3'-nucleotidase, mitochondrial)
- NT5C1A (5'-nucleotidase, cytosolic IA)
- NT5C2 (5'-nucleotidase, cytosolic II)
- GDA (guanine deaminase)

Exact source: GO:0046055
